UQCRC1
Homo sapiens, Harmonizome dataset Pathway Commons Protein-Protein Interactions

ubiquinol-cytochrome c reductase core protein I.  (NCBI Entrez Gene Database, 7384)

Link: http://www.ncbi.nlm.nih.gov/gene/7384
Set type: interacting protein
Association: protein-protein associations from low-throughput or high-throughput protein-protein interaction data
Measurement: association by data aggregation

Genes (642):
AARS2, AASS, ABCB7, ABHD12, ACAD9, ACADVL, ACOT8, ACOT9, ACTB, ACTN1, AFG3L2, AGK, AHCY, AHNAK, AHSG, AIFM1, ALDH18A1, ALDH1B1, ALDH1L2, ALDH2, ALDOA, ALDOC, ALG1, ALYREF, ANXA1,
ANXA3, ANXA5, AP2M1, APMAP, ARCN1, ARF1, ARF4, ARL8A, ASPH, ATAD3A, ATAD3B, ATF2, ATP1A1, ATP1B3, ATP2A2, ATP2A3, ATP5F1A, ATP5F1B, ATP5F1C, ATP5F1D, ATP5MF, ATP5MG, ATP5MK, ATP5PB, ATP5PD,
ATP5PF, ATP5PO, ATXN10, ATXN2L, AUP1, AURKB, BAG2, BASP1, BAX, BCAP31, BSG, BZW1, C1QBP, C3, CA4, CALM1, CALR, CALU, CANX, CAP1, CCDC124, CCDC47, CCDC85C, CCT2, CCT3,
CCT4, CCT5, CCT7, CD44, CD59, CDIPT, CEPT1, CFL1, CHCHD1, CHCHD3, CHCHD6, CHP1, CLIC1, CLPB, CLPP, CLPX, CLTA, CLTC, CNP, CNTN1, COLGALT1, COQ8A, COX17, COX4I1, COX5A,
COX5B, COX6A1, COX6B1, COX6C, COXFA4, CPT2, CS, CSE1L, CTNNB1, CTNND1, CTTN, CYB5B, CYB5R3, CYC1, CYCS, DAD1, DAP3, DBT, DDOST, DDX28, DDX39B, DES, DHCR7, DHRS7, DHRS7B,
DHX30, DIRAS2, DLD, DNAJA1, DNAJA2, DNAJA3, DNAJA4, DNAJC11, DNAJC7, DPM1, DPYSL2, ECH1, ECI1, ECPAS, EEF1B2, EEF1D, EEF1G, EEF2, EIF2S1, EIF4A1, EIF5A, ELOB, ELOC, EMD, ENO1,
EPB41L3, EPHX1, EPRS1, ERAL1, ERLIN2, ERO1A, ERP29, ESYT2, ETFA, FAM162A, FAM186B, FANCD2, FANCI, FARS2, FASTKD1, FASTKD2, FBN2, FH, FKBP8, FLAD1, FSCN1, FUBP1, GADD45GIP1, GANAB, GAPDH,
GCN1, GFAP, GID8, GIGYF1, GLDC, GLS, GLUD1, GLUD2, GNAO1, GNAZ, GNB1, GNB2, GNB3, GPM6A, GRPEL1, GRSF1, GSTP1, GTF3C3, GTF3C5, GTPBP10, HACD3, HADHA, HADHB, HARS2, HBA2,
HDHD5, HK1, HM13, HNRNPD, HNRNPDL, HNRNPH1, HNRNPK, HNRNPM, HSD17B10, HSD17B12, HSP90AA1, HSP90AB1, HSP90B1, HSPA1B, HSPA1L, HSPA6, HSPA9, HSPB1, HSPBP1, HSPD1, HSPE1, HSPH1, HTT, IARS1, IGF2BP2,
ILF3, IMMT, IMPDH2, IRAK1, IRS4, ISCA1, ITGA2, ITGB1, ITGB4, KARS1, KPNA2, KPNB1, KRT18, KRT7, KRT8, KRTCAP2, LAMP1, LANCL1, LDHA, LDHB, LETM1, LMAN1, LMAN2, LONP1, LRPPRC,
LYPLAL1, M6PR, MAD2L1, MAIP1, MALSU1, MARCKS, MARS1, MCAT, MCCC2, MCU, MDH2, MDM2, ME2, METTL17, MLF2, MLLT11, MMAB, MMS19, MMUT, MOV10, MRM1, MRM3, MRPL1, MRPL10, MRPL11,
MRPL12, MRPL13, MRPL14, MRPL15, MRPL16, MRPL17, MRPL18, MRPL19, MRPL2, MRPL20, MRPL21, MRPL22, MRPL24, MRPL27, MRPL28, MRPL3, MRPL32, MRPL37, MRPL39, MRPL4, MRPL40, MRPL41, MRPL43, MRPL44, MRPL46,
MRPL47, MRPL48, MRPL49, MRPL50, MRPL51, MRPL54, MRPL55, MRPL58, MRPL9, MRPS10, MRPS11, MRPS14, MRPS15, MRPS16, MRPS17, MRPS18A, MRPS18B, MRPS2, MRPS21, MRPS22, MRPS23, MRPS24, MRPS25, MRPS26, MRPS27,
MRPS28, MRPS30, MRPS31, MRPS34, MRPS35, MRPS5, MRPS6, MRPS7, MRPS9, MRRF, MTA2, MTG1, MTIF2, MTPAP, MTRES1, MYDGF, MYL6, NACA, NAP1L1, NDUFA13, NDUFA5, NDUFA8, NDUFA9, NDUFAF3, NDUFAF4,
NDUFB10, NDUFB9, NDUFS1, NDUFS2, NDUFS3, NDUFS5, NDUFS7, NDUFS8, NDUFV1, NDUFV2, NEDD8, NEGR1, NGRN, NIPSNAP1, NME2P1, NME4, NOA1, NOMO3, NPTN, NRF1, NSUN4, NTM, NUCLEOLIN, NUP205, OAT,
OPCML, OSBPL8, OXA1L, P4HB, PABPC1, PARP1, PARS2, PCBP1, PCBP2, PCCB, PCNA, PCYOX1, PDIA3, PDIA4, PDK3, PFN1, PGAM1, PGAM5, PGK1, PGRMC1, PGRMC2, PHB1, PHB2, PHGDH, PKM,
PLEC, PLP1, PMPCA, PMPCB, PNKD, PNPT1, POLDIP2, POLR2H, POLRMT, PPIA, PPIB, PPIF, PPP2CB, PPP2R1A, PPP2R1B, PPP2R5C, PPP6C, PRDX3, PRDX4, PRDX5, PRKDC, PRNP, PRORP, PSMD2, PSMD6,
PTCD1, PTCD3, PTPN1, PTRH2, PUS1, PUSL1, PYCR2, RAB10, RAB11A, RAB14, RAB1B, RAB21, RAB2A, RAB2B, RAB5C, RAB6A, RAB7A, RAC1, RAD23A, RANBP1, RANBP9, RARS2, RBBP4, RBFA, RCC1L,
RCN2, RFT1, RHOC, RPL12, RPL13, RPL15, RPL17, RPL18, RPL19, RPL21, RPL22, RPL23, RPL23A, RPL26, RPL27, RPL29, RPL3, RPL35, RPL36, RPL4, RPL5, RPL6, RPL7, RPL8, RPLP1,
RPLP2, RPN1, RPN2, RPS14, RPS27, RPS28, RPS3A, RPS4X, RPS6, RPSA, RPUSD3, RPUSD4, RTN4, RUVBL1, RUVBL2, S100A10, S100A11, S100A2, SACM1L, SARS2, SCAMP3, SCO2, SDF4, SDHA, SEC22B,
SEC61A1, SEC61B, SEPTIN7, SERBP1, SERPINH1, SFN, SFXN1, SHMT2, SIRPA, SIRT7, SKP1, SLC16A1, SLC1A5, SLC25A1, SLC25A10, SLC25A11, SLC25A12, SLC25A13, SLC25A18, SLC25A3, SLC25A4, SLC25A5, SLC25A6, SLC2A1, SLC37A4,
SLC3A2, SLC6A1, SLIRP, SMARCA2, SMC4, SNAP25, SNRPF, SPTLC1, SQOR, SRPRB, SRSF2, SSBP1, SSR1, SSR3, SSR4, ST13, STAT2, STAT3, STIP1, STOML2, STUB1, STX1A, STX1B, STXBP1, SUCLA2,
SUMO1, SUMO2, SUMO3, SUPV3L1, SURF1, SV2A, SYNGR1, SYNJ2BP, SYP, SYT2, TACSTD2, TAGLN2, TARS2, TCP1, TECR, TEFM, TFAM, TFB1M, TFRC, THNSL1, THY1, TIMM10, TIMM21, TIMM23, TIMM50,
TIMM9, TM9SF2, TMED10, TMED2, TMEM109, TMEM205, TMEM33, TMLHE, TMX1, TNPO2, TNPO3, TNS2, TOMM22, TOMM70, TOP1, TPI1, TPM1, TPM3, TPM4, TPP1, TRIM28, TRIM63, TRMT10C, TRUB2, TTC1,
TUBB, TUBB2A, TUBB3, TUBB4A, TUBB4B, TUBB6, TUFM, TWNK, TXN, TXNDC5, UBC, UBE2C, UBL4A, UFL1, UQCR10, UQCRB, UQCRC2, UQCRFS1, UQCRH, UQCRQ, USP7, VAMP3, VAPA, VARS2, VAT1,
VDAC1, VDAC2, VDAC3, VIM, XPO1, XPO5, XPOT, XRCC5, YARS2, YBX1, YME1L1, YWHAB, YWHAE, YWHAG, YWHAZ, ZMPSTE24, ZNG1F
